GO term: regulation of apoptotic process
Species: Danio rerio
Database: Gene Ontology annotations
Description: Any process that modulates the occurrence or rate of cell death by apoptotic process.
Identifier: GO:0042981
Parent terms: is a regulation of programmed cell death
Regulates: regulates apoptotic process
Child terms with annotated genes: regulation of muscle cell apoptotic process (1); regulation of glial cell apoptotic process (1); positive regulation of apoptotic process (62); negative regulation of apoptotic process (135); regulation of neuron apoptotic process (42); regulation of apoptosis involved in tissue homeostasis (2); regulation of epithelial cell apoptotic process (4); regulation of apoptotic process involved in development (1); regulation of leukocyte apoptotic process (2); regulation of endothelial cell apoptotic process (1); regulation of apoptotic signaling pathway (36)
Aspect: biological process
Evidence codes: IBA biological aspect of ancestor; IEA electronic annotation; IGI genetic interaction; IMP mutant phenotype; ISS sequence or structural similarity

Genes annotated directly (11):
- perp (p53 apoptosis effector related to pmp22): acts upstream of or within, IMP PMID:15529176
- trim69 (tripartite motif containing 69): acts upstream of or within, IMP PMID:27031046
- npm1b (nucleophosmin 1b): acts upstream of or within, IGI with ZFIN:ZDB-MRPHLNO-110513-1, ZFIN:ZDB-MRPHLNO-110513-4 PMID:28432080
- sf3b1 (splicing factor 3b, subunit 1): acts upstream of or within, IGI with bcl2a, ZFIN:ZDB-GENO-121004-5 PMID:22562198
- mettl3 (methyltransferase like 3): acts upstream of or within, IGI with ZFIN:ZDB-MRPHLNO-140428-2, ZFIN:ZDB-MRPHLNO-140428-3 PMID:24407421
- tp53 (tumor protein p53): involved in, IBA; IEA
- bag6l (BCL2 associated athanogene 6, like): involved in, ISS
- npm1a (nucleophosmin 1a): acts upstream of or within, IGI with ZFIN:ZDB-MRPHLNO-110513-1, ZFIN:ZDB-MRPHLNO-110513-4 PMID:28432080
- oxr1b (oxidation resistance 1b): acts upstream of or within, IMP PMID:34111665
- thoc1 (THO complex 1): acts upstream of or within, IMP PMID:32776944
- wtap (WT1 associated protein): acts upstream of or within, IGI with ZFIN:ZDB-MRPHLNO-140428-2, ZFIN:ZDB-MRPHLNO-140428-3 PMID:24407421

Genes annotated directly: involved in, IEA (62):
- casp20 (caspase 20, apoptosis-related cysteine peptidase)
- traf6 (TNF receptor-associated factor 6)
- stat1b (signal transducer and activator of transcription 1b)
- boka (BCL2 family apoptosis regulator BOK a)
- ppp1r13ba (protein phosphatase 1, regulatory subunit 13Ba)
- traf2b (Tnf receptor-associated factor 2b)
- nlrp1 (NLR family pyrin domain containing 1)
- atm (ATM serine/threonine kinase)
- pycard (PYD and CARD domain containing)
- atg7 (ATG7 autophagy related 7 homolog (S. cerevisiae))
- bcl10 (BCL10 immune signaling adaptor)
- traf5 (Tnf receptor-associated factor 5)
- tnfaip8l2a (tumor necrosis factor, alpha-induced protein 8-like 2a)
- si:ch211-108d22.2 (si:ch211-108d22.2)
- birc2 (baculoviral IAP repeat containing 2)
- bida (BH3 interacting domain death agonist)
- nod1 (nucleotide-binding oligomerization domain containing 1)
- cradd (CARD and death domain containing adaptor protein)
- traf1 (TNF receptor-associated factor 1)
- fadd (Fas associated via death domain)
- apaf1 (apoptotic peptidase activating factor 1)
- bcl2l16 (BCL2 like 16)
- cflara (CASP8 and FADD like apoptosis regulator a)
- zmp:0000000896 (zmp:0000000896)
- hnrpkl (heterogeneous nuclear ribonucleoprotein K, like)
- bcl2l13 (BCL2 like 13)
- ppp1r13bb (protein phosphatase 1, regulatory subunit 13Bb)
- nlrp3l (NACHT, LRR and PYD domains-containing protein 3-like)
- si:dkey-29h14.10 (si:dkey-29h14.10)
- casp22 (caspase 22, apoptosis-related cysteine peptidase)
- nlrb5 (NOD-like receptor family B, member 5)
- bcl2l10 (BCL2 like 10)
- sphk1 (sphingosine kinase 1)
- card14 (caspase recruitment domain family, member 14)
- card11 (caspase recruitment domain family, member 11)
- card9 (caspase recruitment domain family, member 9)
- tp53bp2b (tumor protein p53 binding protein, 2b)
- si:dkey-118k5.3 (si:dkey-118k5.3)
- pea15 (proliferation and apoptosis adaptor protein 15)
- dedd2 (death effector domain containing 2)
- dlg5a (discs large MAGUK scaffold protein 5a)
- tnfaip8l3 (tumor necrosis factor, alpha-induced protein 8-like 3)
- bcl6aa (BCL6 transcription repressor aa)
- si:ch211-66k16.27 (si:ch211-66k16.27)
- atf4a (activating transcription factor 4a)
- atf5b (activating transcription factor 5b)
- cd44b (CD44 molecule (IN blood group) b)
- dlg5b.1 (discs large MAGUK scaffold protein 5b, tandem duplicate 1)
- tnfaip8l1 (tumor necrosis factor, alpha-induced protein 8-like 1)
- sphk2 (sphingosine kinase 2)
- casp9 (caspase 9, apoptosis-related cysteine peptidase)
- gbp3 (guanylate binding protein 3)
- cflarb (CASP8 and FADD like apoptosis regulator b)
- bcl2b (BCL2 apoptosis regulator b)
- tnfaip8l2b (tumor necrosis factor, alpha-induced protein 8-like 2b)
- hnrnpk (heterogeneous nuclear ribonucleoprotein K)
- caiap (CARD- and ANK-containing Inflammasome Adaptor Protein)
- casp10 (caspase 10, apoptosis-related cysteine peptidase)
- gbp4 (guanylate binding protein 4)
- si:ch211-218c6.8 (si:ch211-218c6.8)
- traf2a (Tnf receptor-associated factor 2a)
- si:dkey-10c21.1 (si:dkey-10c21.1)

Genes annotated directly: involved in, IBA (10):
usp36 fbxo10 usp42 anp32b slkb hip1rb anp32e anp32a slka hip1

Further genes annotated to more specific terms (201):
abcc12, abl1, acd, agap2, ahctf1, aifm2, akt3b, apex1, api5, arel1, aurkb, bada, badb, bcor, birc6, bnip3, bnip4, brca2, c1ql4l, capn12, capn3b, casp17, casp3b, caspa, caspb,
cbln5, cdk10, chd8, chuk, ciapin1, clu, cntf, cops5, cpeb4a, crlf1b, cryabb, dapk2a, ddb1, ddias, diablob, dstyk, egln1a, egln1b, egln3, erbb3a, erbb4a, ets1, faim2b, faimb, fas,
fbxw7, fgf3, gdnfa, glra4a, gper1, gramd4a, gramd4b, grinab, gsk3ba, gsk3bb, hdr, heatr1, herpud1, hgfa, hm13, htra1a, htra1b, htra2-10, htra2-15, htra2-7, htra4, hyou1, ift88, jmy, kctd13,
kdm5c, kif14, lamtor5, lats2, lrrc14b, lsm7, map3k10, mapk7, mdm2, mdm4, melk, mpv17l, msx1b, mtdhb, naa35, naa38, nck1a, nck1b, nes, ngfa, ngfb, nme5, ntf3, ntf4, ntrk3a,
nup62l, ogg1, oma1, park7, pcsk9, phf8, phip, phlda2, phlda3, pim2, pim3, pimr100, pimr109, pimr117, pimr124, pimr140, pimr141, pimr142, pimr151, pimr154, pimr156, pimr157, pimr158, pimr167, pimr175,
pimr211, pimr64, pimr65, pimr66, pimr67, pimr68, pimr81, plekhn1, ppm1kb, prdm9, psenen, ptmaa, ptmab, rela, retreg1, rhoab, rilpl1, rnf2, rnf34a, rnf34b, sart3, scrib, selenow2b, septin2, sh3rf1,
sh3rf2, si:ch211-158d24.4, si:ch211-222l21.1, si:ch211-284o19.8, si:ch73-383l1.1, si:ch73-40a2.1, si:dkey-10b15.8, si:dkey-112g5.3, si:dkey-1k23.3, si:dkey-265c15.9, si:dkey-33c12.12, si:dkey-84o3.7, si:dkey-93l1.6, si:rp71-1c10.7, sigmar1, sirt2, smc5, snx13, snx7, spast, src, stk3, supv3l1, syvn1, tfap2a,
tfpt, tgm2l, tgm5l, tiprl, tmbim1a, tmbim6, tnfb, tnfrsf18, tnfrsfa, topbp1, toporsa, tpt1, tradd, triap1, tsc22d1, tsc22d3, ube2z, vax1, vax2, vstm2la, vstm2lb, xrcc5, yaf2, yap1, yju2,
zranb3
